# BARHL1 (BarH like homeobox 1)

Organism: Homo sapiens
Source: ChEA3 tissue library, endocrine glands
Content: genes co-expressed with the factor in samples of this tissue

Co-expressed genes (300):
EDDM3B, RP11-259P6.3, RP11-107C16.2, HMGB1P44, OR5AK1P, SINHCAFP2, PCMTD1P1, NDUFB9P2, ATP5MGP5, PTP4A1P4, PGBD4P8, RP11-61G24.1, GAGE2A, OR13G1, RAC1P3, RPL17P1, DYNLL1P6, MT2P1, RP11-534L6.3, HIGD1C, HSPE1P1, RP11-126O22.10, RP3-509I19.1, GAGE12F, GAGE12G,
GAGE13, CTD-2347I17.1, KB-1562D12.3, TRAF6P1, AC254788.1, AC105399.2, RP11-244N20.7, CPA2, RP11-269C4.1, RPL23AP6, GOLGA6L11P, RP11-323I15.3, RPF2P1, GAGE2E, RP11-256G5.1, RPL38P4, SUB1P3, RPL31P63, RPL23AP8, RP11-53I6.1, CTC-260E6.9, RP11-216N21.2, KCTD9P1, RP11-241F15.7, RPL11P5,
LHX5, MT1HL1, RP11-507K13.6, LGALS7, RP11-283C24.2, RP11-618N24.1, CTD-2265D6.2, ARPC3P2, CTD-2014N11.1, KRTAP3-1, PGAM3P, SPRR2A, SOAT2, MT1B, EIF3KP1, RBMS1P1, MARCHF11, PPIAP3, LRRC55, RP11-157L10.1, RP11-23F23.3, SPRR2D, ACRV1, MT1H, SLC25A3P1,
FAM220BP, AC072061.2, RP11-476M19.1, RPL23AP80, RP11-671E7.1, RPL31P33, AC092642.1, NDUFAF4P3, SAMD7, VILL, RP11-768G7.1, RP3-415N12.1, FAM220CP, SLC39A5, PHACTR2P1, RPS15AP38, SNRPCP20, RP11-448G4.2, NAT2, YWHAEP7, CH17-13I23.3, PRTN3, DPPA5, RP11-337A23.5, EFHB,
CRHR1, ACKR4, DBIL5P2, RP11-296O14.1, RP11-460G11.2, PPIAP32, RP11-299L17.1, RPL18AP8, SCGB2A1, CTA-253N17.1, RANP5, RPL17P43, NKX1-2, GDF5, RPL7P39, RP11-297B17.2, UBA52P5, HSPE1P18, OR2J3, EMBP1, AP000797.2, NAP1L4P3, AC104978.1, RP11-764I5.1, RP11-163G10.2,
RP11-819M15.2, CTD-2022H16.3, RP3-467N11.2, RAET1K, CXXC1P1, AP000361.2, FAM86C2P, DHX9P1, TRIAP1, AC005682.6, RP11-2J18.1, AC009517.2, RP11-259F16.3, TMEM240, UQCRBP1, RPL32P28, ALDOAP1, CYP2D7, ECT2L, RAC1P5, RPS2P44, NACA2, HSPA8P16, ATP5MC1P7, COX7A2P2,
RPL23AP17, RMND1, RP1-34B20.4, ZBTB8OSP2, CSNK1A1P1, PRRT1, RP11-241F15.1, RP11-445N18.3, RP11-177A2.5, ABCG5, RPS6P22, RPS27P27, CALM2P3, RPS26P54, RP5-1120P11.4, RPS10P16, RP11-480N24.4, ATP5MGP2, RPL23AP91, GOLGA6L17P, SLC35G5, CELA3B, BRPF1, SPRR2F, STON1-GTF2A1L,
CTC-278L1.1, CTC-281F24.2, RPS2P48, FMO4, RP11-448N11.2, RPS20P14, GAGE1, RP11-399N22.3, AC079922.2, PSMC1P9, KLRC1, AOX2P, AC007365.4, EXOC3L1, RP11-436H11.1, HSPE1P9, NDUFB10P1, CTD-2528L19.4, RP11-260N14.1, RPS27L, FAHD2CP, RP11-520P18.1, CASP7, RPL12P28, RP11-631M6.2,
TPSG1, NBPF2P, RPL26P37, COX4I1P1, LILRB3, EIF1P3, RP11-60C6.5, GOLM2P1, CTNNA3, NAP1L1P3, PPP1R14BP3, TRIM55, RP11-466F5.3, RP11-259P15.3, CMC1, ARHGAP42, RPS10P27, RPS15AP40, RPP25, AZU1, ALDOC, CCDC28A, MTCYBP19, RP11-112N23.1, RP11-416L21.1,
RP11-486G15.1, CTD-2013N17.1, RPS8P3, RP11-463H24.1, RP11-157F20.1, POU5F1B, RPS15AP16, UBBP2, DDX11L16, EEF1A1P33, GAPDHP29, HSPB1P1, GKAP1, RPL7P58, FLVCR1, HMGN2P3, YWHAZP5, DNAJB1P1, RP11-201K10.3, RPL19P20, ZNF962P, CRLS1, BDKRB1, CCDC73, RPL7AP58,
RPS15AP11, FBXW10B, RPL31P49, RPL5P27, MAD2L1BP, CUZD1, RP11-543B16.1, HHLA2, POF1B, RP11-1305N21.3, RP3-406A7.3, AC111155.1, YWHAEP5, DRAM2, DDB2, MEIOC, RP11-587D21.1, RP11-162A23.5, NPM1P42, MTCYBP16, C8orf44-SGK3, RP11-40H20.5, RP11-1029M24.1, PPIAP6, RP11-545E8.1,
RPL7P10, TERB2, GAPDHP66, AC004692.5, RP11-175P13.3, FAIM2, TTC27, MRPL27, CTD-2521M24.13, RPL36AP40, GAGE12J, POLR3GL, DNAJB7, FAS, RPS15AP10, GRIK1, ZNF765, LDHAL6CP, H3P44, RP11-428G5.7, MRPL18, MIIP, MTM1, KB-1090H4.2, AGAP13P
